platelet activation and degranulation (M85)
Homo sapiens, Blood transcription modules (Li and others, 2014)

Genes (12):
- COL1A2 (collagen type I alpha 2 chain)
- TIMP1 (TIMP metallopeptidase inhibitor 1)
- SERPINA1 (serpin family A member 1)
- F3 (coagulation factor III, tissue factor)
- THBS2 (thrombospondin 2)
- THBS1 (thrombospondin 1)
- CLU (clusterin)
- SPARC (secreted protein acidic and cysteine rich)
- FN1 (fibronectin 1)
- COL1A1 (collagen type I alpha 1 chain)
- SERPINE1 (serpin family E member 1)
- VWF (von Willebrand factor)
